Set: CEPHALOTHIN
Species: Homo sapiens
Database: Harmonizome dataset DGIdb Drug Targets 2026
Link: https://dgidb.org/results?searchType=drug&searchTerms=CEPHALOTHIN
Set type: drug
Association: protein-drug associations by data aggregation and curation
Measurement: association by data aggregation

Genes (10):
SLC22A11, SLC22A8, CTDSP1, DNMT1, WRN, POLH, POLI, POLK, KDM4A, EHMT2
